# MAP3K1 (mitogen-activated protein kinase kinase kinase 1)

Organism: Homo sapiens
Source: KEA3, mentha library
Content: binding partners from mentha

Interacting proteins (218):
ACTG1, ACTN1, AIFM1, ALK, APEX2, APPL1, ARHGAP4, ARRB1, ARRB2, ASCC2, ATXN3, AXIN1, BAG2, BAG5, BAP1, BRAF, BRCA1, CAD, CALM3, CARD14, CCDC69, CCT3, CCT4, CCT5, CCT6A,
CCT8, CD74, CDC37, CEP85, CHUK, CRELD1, CRTC1, CUEDC1, DCAF7, DCUN1D1, DCUN1D2, DDB1, DENND6B, DHX9, DNAJA1, DNAJA3, DNAJB2, DNAJB6, DTX1, DVL2, DYRK1A, DYRK1B, EEF1A2, EPHA1, EPN1,
EPPK1, ESR1, FAF2, FAM184A, FASN, FKBP5, FKBP6, FLNA, FLNB, FRAT1, GEMIN4, GGA2, GLUD1, GRB2, GRIPAP1, GSK3B, GSTP1, H4C16, HADHA, HADHB, HBS1L, HGS, HIP1, HIPK2, HNRNPM,
HSP90AA1, HSP90AB1, HSPA1A, HSPA1L, HSPA5, HSPA6, HSPA8, HSPA9, HSPBP1, HSPH1, IKBKB, IMPACT, IRS4, JUN, KAT5, KRT36, LGALS3BP, LLGL2, MAP2K1, MAP2K4, MAP2K7, MAP3K1, MAP4K2, MAP4K4, MAPK1,
MAPK3, MAPK8, MAPK8IP3, MAPK9, MARS1, MBP, MCM2, MINDY3, MYC, MYH10, MYLK2, MYO1D, NEK10, NFKBIA, NOP2, NOP56, NOTCH1, NPLOC4, NR4A1, NTRK1, NUCLEOLIN, ODF2, PAK1, PLEKHB2, PSMD4,
RAB3IL1, RABEP2, RAD18, RAD23A, RAD51AP1, RAF1, RBCK1, RCN2, RHOA, RNF114, RNF126, RNF141, RPL10, RPL10A, RPL13, RPL14, RPL18, RPL24, RPL3, RPL30, RPL35, RPL35A, RPL37A, RPL4, RPL7,
RPLP0P6, RPLP2, RPS11, RPS13, RPS14, RPS16, RPS23, RPS27, RPS27L, RPS4X, RPS6, RPS8, RPS9, RUVBL2, SLC1A5, SLC25A5, SLC25A6, SNRPF, SPART, SSR4, STAM, STAM2, STK38, TAB1, TCP1,
TIMM50, TNIP1, TOM1, TOM1L2, TP53, TRAF2, TRIM5, TUBA1A, TUBA3D, TUBB, TUBB2B, TUBB4A, TUBB6, TUBB8, UBAC1, UBAP1, UBASH3B, UBB, UBC, UBE2D1, UBE2D2, UBE2D3, UBE2D4, UBE2E1, UBE2G1,
UBE2I, UBE2K, UBE2L6, UBE2V1, UBE2W, UBQLN1, UBXN7, UCHL5, UFD1, USP28, USP9X, VIM, XPO1, YWHAE, YWHAG, YWHAQ, ZFAND3, ZFAND5
